Organism: Homo sapiens
Source: Rat Genome Database disease ontology annotations
Evidence codes: EXP inferred from experiment; IAGP association of genotype and phenotype; ISS sequence or structural similarity

Genes annotated directly (1):
- FIG4 (FIG4 phosphoinositide 5-phosphatase): EXP from CTD; IAGP from ClinVar; IAGP from OMIM; 11 more

Disease: Charcot-Marie-Tooth disease type 4J
A Charcot-Marie-Tooth disease type 4 that has material basis in compound heterozygous mutations in the FIG4 gene on chromosome 6q21.
Identifier: DOID:0110184
Synonyms: autosomal recessive Charcot-Marie-Tooth disease type 4J; Charcot-Marie-Tooth disease, demyelinating, type 4J; CMT4J
Parent terms: is a Charcot-Marie-Tooth disease type 4; is a autosomal recessive disease
